# gga-miR-12267-3p

Organism: Gallus gallus
Source: miRDB v6.0
Method: targets predicted by MirTarget, scored from 50 to 100; a score above 80 is most likely real

Predicted targets, score 80 to 90 (1):
TRPM5

Predicted targets, score 90 to 100 (1):
ZYG11B

Transcript models since retired from RefSeq, score 80 or more (2):
- XM_015286681
- XM_015291203
